MACROLIDE ANTIBIOTIC
Homo sapiens, DGIdb

Targets (4):
- IL2 (interleukin 2): NCI
- CYP3A4 (cytochrome P450 family 3 subfamily A member 4): NCI
- IL10 (interleukin 10): NCI
- F2RL1 (F2R like trypsin receptor 1): NCI
